protein branched polyubiquitination
Homo sapiens, Harmonizome dataset GO Biological Process Annotations 2025

Link: http://amigo.geneontology.org/amigo/term/GO:0141198
Set type: biological process
Association: gene-biological process associations from curated gene annotations
Measurement: association by literature curation

Genes (19):
ANAPC1 ANAPC10 ANAPC11 ANAPC13 ANAPC15 ANAPC16 ANAPC2 ANAPC4 ANAPC5 ANAPC7 CDC16 CDC23 CDC26 CDC27 HUWE1 ITCH TRAF6 UBR4 UBR5
